regulation of heterochromatin formation
Mus musculus, Gene Ontology annotations

Any process that modulates the frequency, rate, extent or location of heterochromatin formation.

Identifier: GO:0031445
Synonyms: regulation of heterochromatin assembly
Parent terms: is a regulation of gene expression; is a regulation of heterochromatin organization
Regulates: regulates heterochromatin formation
Child terms with annotated genes: regulation of regulatory ncRNA-mediated heterochromatin formation (3); negative regulation of heterochromatin formation (11); positive regulation of heterochromatin formation (2); regulation of rDNA heterochromatin formation (2)
Aspect: biological process
Evidence codes: IBA biological aspect of ancestor

Genes annotated directly (1):
- Baz1a (bromodomain adjacent to zinc finger domain 1A): involved in, IBA

Further genes annotated to more specific terms (13):
5430402P08Rik Cdk2 Dnmt3l Elane Eri1 Eri2 Eri3 Kmt2a Padi4 Phf2 Phf8 Rlf Tpr
